GO term: regulation of nervous system development
Species: Canis lupus familiaris
Database: Gene Ontology annotations
Description: Any process that modulates the frequency, rate or extent of nervous system development, the origin and formation of nervous tissue.
Identifier: GO:0051960
Parent terms: is a regulation of multicellular organismal development
Regulates: regulates nervous system development
Child terms with annotated genes: regulation of myelination (12); regulation of neurogenesis (130); negative regulation of nervous system development (40); positive regulation of nervous system development (99)
Aspect: biological process
Evidence codes: IBA biological aspect of ancestor; IEA electronic annotation

Genes annotated directly (3):
- GBX1 (gastrulation brain homeobox 1): involved in, IBA; IEA
- GBX2 (gastrulation brain homeobox 2): involved in, IBA; IEA
- RTN4 (reticulon 4): involved in, IEA

Further genes annotated to more specific terms (163):
A0A8I3RXZ7, ACAN, ANKRD27, APPL2, ARHGEF2, ASCL1, ASCL2, ATOH1, B2M, BCAN, BDNF, BHLHE40, BHLHE41, BMPR2, CAPRIN1, CAPRIN2, CBLN1, CDK18, CDKL3, CDKL5, CHODL, CLSTN2, CLSTN3, CNTFR, CST7,
CTNNB1, CUL7, CUX2, CX3CR1, DAAM2, DBNL, DCT, DIP2B, DISC1, DPYSL5, DSCAM, EFNB3, EPHA7, EPHB1, EPHB2, EPHB3, F2, FBXW8, FEZF2, FMR1, FXR1, FXR2, FZD3, GDI1, GHRL,
GPER1, GRID2, HAP1, HAPLN1, HAPLN2, HAPLN4, HELT, HES2, HES3, HES5, HES6, HES7, HEY2, HEYL, HLTF, HMGB2, HOOK3, IFNG, IGDCC4, IL1B, IL1RAP, IL34, IL6, ISLR, ISLR2,
KDM1A, KIF14, LGI4, LHX2, LOC479600, LRP4, LRRC4B, LRTM2, MAP2, MAP3K13, MAP6, MT-III, NCAN, NEURL1, NF2, NKX6-2, NOG, NOS1, NOTCH1, NR1D1, NUMB, NUMBL, OBSL1, OPRM1, PCM1,
PLXNB1, PLXNB2, PLXNB3, PLXNC1, PLXND1, POU4F2, PRKCH, PRKCI, PRTG, PTN, PTPN13, PTPRS, QKI, RAPGEF2, RASSF10, RLIM, RNF10, SEMA3G, SEMA4A, SEMA4D, SEMA7A, SERPINF1, SHANK3, SHOX2, SLIT2,
SLITRK1, SLITRK2, SLITRK3, SLITRK4, SLITRK5, SLITRK6, SMARCD3, SORL1, SOX10, SOX11, SOX8, SPEN, SRPX2, SS18L1, SYNDIG1, TENM4, TGFB1, TGM2, TMEM98, TNF, TNFRSF1B, TNFRSF21, TRIM11, TRIM32, TRPV2,
TWF2, ULK1, ULK2, VCAN, VIM, VSTM5, WNT2, WNT3A, WNT5A, ZFYVE27, ZNF335, ZNF365, ZPR1
